Secondary Sjögren'S Syndrome
Homo sapiens, Harmonizome dataset DisGeNET Gene-Disease Associations

Link: https://www.disgenet.org/browser/0/1/0/C0151450
Set type: disease
Association: gene-disease associations curated from genetic association studies
Measurement: genetic association by data aggregation from genome-wide association and other genetic association studies

Genes (20):
- RBM45 (RNA binding motif protein 45)
- HLA-DRB5 (major histocompatibility complex, class II, DR beta 5)
- VIM (vimentin)
- SSB (small RNA binding exonuclease protection factor La)
- IFI16 (interferon gamma inducible protein 16)
- IL6 (interleukin 6)
- VCAM1 (vascular cell adhesion molecule 1)
- EGF (epidermal growth factor)
- MBL2 (mannose binding lectin 2)
- CXCL10 (C-X-C motif chemokine ligand 10)
- ACR (acrosin)
- IL10 (interleukin 10)
- SELE (selectin E)
- ICAM1 (intercellular adhesion molecule 1)
- HLA-A (major histocompatibility complex, class I, A)
- HLA-DRB1 (major histocompatibility complex, class II, DR beta 1)
- IFNG (interferon gamma)
- TRIM21 (tripartite motif containing 21)
- VEGFA (vascular endothelial growth factor A)
- TNF (tumor necrosis factor)
